Transcription factor: CEJ1 (AT3G50260) (part 3 of 5)
Species: Arabidopsis thaliana
Database: AGRIS AtRegNet

DAP-seq targets, PMID 27203113, continued:
AT1G17780, ATCSA-1, SUVH7, AT1G31550, NCRK, ECT9, SQD1, AT3G53820, CARAB-AK-LYS, AT5G16040, AT5G53570, AT3G28350, GPX6, AT5G58930, AT1G73810, bHLH34, PH1, AT5G09975, GAMMA-TIP, AT5G39390, AT1G74320, AT2G43610, AT1G75490, WRKY56, AT5G53380,
AT1G08760, AT1G26515, GSTU9, ARF1, AT5G02990, AT3G18670, TPS02, AT2G26135, AT2G47610, AT1G10400, AT2G42550, scpl35, ORP1D, ATSBT5.2, TCP15, AT3G11130, CLE43, ATHXK4, AT5G54170, AT5G43770, AT2G37020, CYP71B9, AT1G71350, AT1G20030, AT4G32220,
SERAT1;1, EMB2768, AT5G11460, AT1G17940, GH9B17, AT1G20070, AT4G36195, AT4G30650, AT2G45780, AT2G41640, AT4G23760, AT5G37530, AT2G37310, FH4, AT5G14850, AT1G19960, AT5G06130, GSTU5, AT1G07270, WRKY35, AT1G72570, AT4G08110, AT2G18340, AT1G14455, AT5G55320,
MKK5, AT2G22802, TBL25, CYP705A12, AT3G59480, AT1G05040, AT5G41280, AT5G02090, AT3G09850, AT5G59790, NAC044, AT5G46890, AT5G11230, AT3G59980, AT4G16750, AT1G79540, AT4G39860, AT5G35760, AT4G31060, AT1G55050, AT2G16940, AT4G12640, TIM44-1, PCN, CPK28,
AT1G80940, AT3G10610, AT1G59780, AT3G23460, PG1, AT3G05905, AT2G46560, AT1G21740, AT1G68600, AT5G60460, AT4G36988, AT1G01800, XTH12, SMC3, COPT5, AT1G60900, IQD20, AT5G52410, AT4G22900, AT3G21010, MLS, AT4G13505, POK2, BRCC36A, ZR3,
AT1G16489, KOM, BAN, CSLD6, AT1G63010, AT4G04693, AT2G15580, RAD23A, ABCG18, MGT2, AT1G34405, AT4G11570, PATL2, PUB39, AT3G62560, GolS2, AT2G33180, BDG1, SUS3, AT1G22410, AT3G26700, AT2G22425, AT3G24615, AT1G22960, AT3G45210,
AT4G02400, AT1G67750, AT5G40900, OFP10, AT2G14080, AT3G11415, AT3G14840, AT3G51980, UMAMIT9, SUFE2, HO4, AT1G68945, AT1G15900, AT5G09310, AT2G14605, AT3G43180, RAV2, AT2G05590, RGF4, AT2G22122, AT3G52480, HB17, AT3G13510, IAA15, AT2G03370,
AT1G16510, ATERDJ3A, MEE45, PNC1, FT1, AT1G68070, SETH3, AT4G35025, IDL5, AT3G24065, GAMT1, AT3G45390, HHP1, TET9, AT2G40120, TSA1, RBP47C, AT2G48020, AT1G14990, AGP20, AT4G14970, AT4G28460, AT2G46735, MOS6, AT1G52630,
AT4G36600, ABCG35, AT5G46040, SLP1, AT4G13840, AT2G22900, RGF9, AT3G11530, AT3G27865, AT5G35926, PLIM2a, AT4G08340, ROF1, AT1G61930, APG1, BHLH92, GSTF5, AT4G31020, AT4G00030, AT1G33110, CTF18, PFN2, AT4G14165, AT1G65190, LSH9,
AT4G01610, AT2G03958, AT4G33070, AT5G04600, AT5G24155, AT5G47440, NF-YA3, UCN, AT5G08230, AT2G36980, AT3G21690, AT1G49450, ZF2, AT1G53400, AT5G07740, BGLU8, AT5G41810, AT3G13950, AT1G68585, E13L3, CXE17, CAF2, ATCHX1, PI4K GAMMA 7, MOS2,
DXPS1, CHX6A, DELTA-VPE, AT3G57480, AT1G51970, AT4G18280, AT1G27420, AT1G27670, CHR11, COS1, CCMH, AT3G49300, SPL9, AT1G63660, AT3G56140, AT1G02810, AT4G08780, ORP1A, AGL31, AT1G13609, PGIP2, AT2G44255, XF1, NUDX19, AT2G46490,
AT5G49525, NAC032, CP31B, ECS1, HMT3, AT4G13000, AT3G25795, AT4G01460, AT1G10990, AT2G20670, AT5G17040, SOT7, AT1G49310, AT4G23950, AT4G32750, AT1G27930, AT5G06050, SEC14, MYB9, AT2G44430, AT3G07200, AT4G23030, BMY2, AR401, AT1G27000,
AT1G53210, CRF6, AT5G04500, PDE331, ZIP9, AT2G18938, AT3G15830, ACBP4, U11/U12-31K, YUC5, AT2G02440, AT3G29776, XXT3, AT1G14600, RR1, AT3G08570, GPAT5, AT3G19200, AT3G44425, AT2G37200, FRB1, MRPL11, ABA2, AT5G66540, INP1,
AT4G15520, ELF4-L2, AT2G16660, TSB2, LUL1, LEJ2, AIF1, TL29, AT3G14580, AT4G20190, AT5G59130, AN, AT5G54240, ABCG12, AT1G62050, AT5G40070, AT3G15780, AT3G45965, NUDX26, AT1G47813, AT4G06744, GT2, CDPK6, AT2G22795, AT3G12350,
SRO3, AT2G21580, AT4G11521, AT5G57080, ATCTH, ZF3, AT3G04854, AT1G70000, AT5G33382, MYB31, AT3G61420, AT2G46850, RUG3, APY1, AT1G42430, MAML-4, GATA3, AT5G54540, JP630, CPK6, AT1G28695, CPK4, AT3G05685, AT3G50200, AT3G16330,
AT5G45640, AT1G14230, YUC3, AT1G28700, APRR4, AT5G59110, CCP2, BON3, WAKL2, IAA19, PUT5, AT5G01890, AT1G02180, AT5G05790, AT3G10820, AT5G37910, TGG3, OCT3, UMAMIT40, AT3G12050, AT5G66500, AT4G29570, AT1G75880, NAC023, AT1G30260,
AT5G27280, AT2G31860, AT4G22470, PIN6, AT3G52390, CYP702A2, AT4G28990, MAF4, AT2G28920, AT1G28250, AT1G36070, AT2G21000, AT3G24250, PRP39-2, AT4G23915, ABIL2, CYP71B27, AT5G16130, AT1G62333, AT3G13440, BZO1, AT3G28980, AGY1, HTA12, AT4G22740,
AT3G26530, AT4G29590, CYP707A2, ATBFRUCT1, RPL12-A, BMY3, AT5G19370, MMD1, RCF3, AT2G41810, NIP6;1, AT3G50580, AT3G14160, OBP2, AT5G62330, WAKL3, AT5G65130, AT1G76880, AT5G15060, AT1G70180, MYB61, AT4G22360, CESA1, ATG8F, AT5G27400,
PYL12, AT3G27180, AT1G20270, AT4G29410, NAC073, AT5G65170, WOX13, CRK23, NTF2B, BT2, HDG11, TLP11, AT4G00752, AT5G21280, AT3G60320, CHX20, AMT1;1, ATO, AT2G37478, PES2, AT5G56990, AT1G76630, MAT3, SULTR3;1, SLY1,
AT3G28040, AT5G17980, AT2G44220, SCRM2, AT1G09730, ELO3, AT5G38130, AT2G03230, SSL3, AT1G48950, AT4G00560, AT4G25090, DBP1, WRKY27, FTSH1, AT3G06840, AT5G37280, AT1G15940, GIF3, MGD2, PIP1B, AT1G75710, AT5G14280, QUL2, AT3G56050,
AT1G61850, ZCF61, AT4G25030, AT3G24200, AT1G17970, AT3G24030, UGT71C2, AT4G36510, AT5G16567, FAS2, ABCG32, AT5G22970, AT5G49350, AMT1;4, DWF5, RHF2A, CLE7, MGL, AT4G37483, AT4G37130, AT3G06410, AT4G32800, AT5G40790, CLPP3, AT5G42860,
Cpn60beta3, AT5G57123, AT1G19620, IDD4, ESK1, AT2G36570, GAUT10, IAMT1, AT1G35500, AT3G48900, TFL2, HSF3, AT3G14517, AT3G49162, AT2G11350, FTSZ2-1, PSRP4, JRG21, AT4G29020, AT2G47640, RCAR1, BETA-TIP, AT2G07360, AT2G47550, BBX28,
LecRK-I.9, scpl46, mtLPD1, AT5G61880, AT5G28170, AT3G18170, AT5G15070, GA20OX1, GATA9, AT5G67510, AT2G03080, AT1G75600, CRCK2, AT3G57980, ADT4, IDD5, AT1G23120, PDV1, PERK7, AT1G44990, AT4G12230, MSL4, DRP3B, AT3G05545, AT4G01090,
MSH3, NUDT12, NCED6, AT1G30720, AT3G62570, AT2G43018, PHV, RLP4, AT4G17800, DCL2, AT3G60380, AT3G50400, KNAT3, UBP18, AT5G17250, AT5G01225, IMPA-2, NRAMP3, GH9B8, AT4G03745, AT1G54445, CPA, AT3G13686, PUB43, ELC-Like,
BT3, AT1G01180, MEK1, AT2G13150, AT4G08310, GIK, NHL25, AT3G02760, AT1G21525, RAP2.9, AT4G28811, AT2G35260, OXP1, AT1G59835, AT2G46360, AT1G71980, AT5G58390, AT3G49340, SOL1, AT4G02720, MYB78, AT1G66220, AT4G18810, AGP30, AT4G34220,
AT1G69526, AT1G21326, AT2G31240, PRR3, EXO70H8, AT4G17940, FHY1, AT5G10690, AT4G27790, AT5G15120, WHY1, CWLP, AT1G05770, AT5G11970, AT1G20750, RAC6, AT3G09320, TCP-1, AT3G09505, RBP45A, MOR1, XTH30, SDHAF2, AT5G18403, AT1G22850,
IPK1, AT4G39320, MUG2, SDR2, AT1G65481, PD1, AT4G01810, AT1G71410, LOX5, ARAD2, AT1G48580, AT1G48450, AT3G53650, AAO2, XPB1, AT2G45610, TOM3, AT5G46780, HCF243, AT1G78010, AT1G42480, AT2G37950, PAN, AT4G39020, AT5G27845,
AT5G42092, AT4G25620, PLA-I{beta]2, GRX480, AT2G30560, PEPR2, AT2G44870, AT3G45820, ARFB1A, AT3G24460, PAP1, AT5G45220, AT1G25530, AT2G35830, LRL2, AT1G50570, AT3G26440, AT4G35140, AT1G77520, AT5G58400, PSAE-2, AT5G19640, PAD4, AT1G21020, AT3G61950,
BBX19, AT5G42330, SAUR9, ASY2, AGL97, AT5G10980, AT3G51270, AT1G04800, AT5G11310, COP1, CYP71B10, AT1G54450, AT3G43315, AT1G23830, AT5G52990, AT1G27695, SQS1, AT5G18460, BBM, ESC, GIS2, BPA1, AT1G49420, LSH8, HERK1,
ASP2, UMAMIT33, AT1G01471, PyrD, AT4G09670, iqd17, MIR397a, AT3G20260, ESR1, AT1G66810, AT3G56030, KPL, GGP1, AT5G27900, AT1G56020, AT5G56890, HWI1, AT5G27345, HAM1, AT5G44760, AT1G08270, AT1G18191, WRKY59, ABCG39, AT1G05280,
SCL5, AT1G04340, CYP71B8, AT5G43822, TIM50, MYB97, AT1G77680, MYB73, RPT1A, EXT3, BBD1, NUP1, MYB17, AT1G49250, AT3G01690, AT5G46870, IRT1, AT1G78470, ASAT1, AT5G67385, AT5G10010, AT3G10020, CRK2, OFP15, BIM1,
CDI, CYP706A6, AT5G55980, RCI3, AT3G61720, AT4G15700, AT1G30180, ATB' ALPHA, AT1G52140, AT5G13655, AT5G44530, AT4G36660, rps15ab, AT5G20550, CRK1, CAND1, AGO1, AT4G15650, AT3G02065, AT5G42591, AT5G18320, AT5G40880, PDF1.2, AT1G14518, AT2G14910,
MIR166d, AT4G38225, AT1G26720, RAT5, BHLH100, AT1G34590, AT5G14130, EXL3, AT5G59740, AT3G28918, TBL23, AT4G11440, AT2G42760, AT5G40320, AT1G14170, IPT2, AT3G60961, AT4G21192, AT5G20370, MDAR6, AT5G10120, AT3G47240, SK5, AT3G10260, AT1G07280,
SBT4.13, AT1G04480, AT2G17880, PAP3, AT4G24170, PEPKR2, AT2G32170, AT4G38660, AT3G23740, AT1G34630, CYP76C3, PORA, ALDH3F1, NAP57, AT4G25835, UBC10, RSW10, AT5G01880, AT1G60545, AT1G44542, AT5G09840, AT1G80060, ATCSLA09, ADS1, AT4G09830,
MYB34, SAPX, NAT12, AT5G53770, AT5G51890, AT3G02400, AT4G31660, GlcNAc1pUT1, STY8, AT1G71910, SHT, AT3G19310, BRM, AT3G18360, AT1G75090, AT4G13370, AT5G59770, AT4G03820, ORTHL, AT5G24370, AT1G34575, AT1G48990, TPR3, CEP3, ROPGEF4,
AT2G18193, RFO1, AT4G17453, AT1G10140, AT3G54190, HK1, AT3G51400, AT5G44520, AT3G03280, AT4G39360, AT2G01610, AT5G42430, AT4G10530, AT2G17660, REM1, AT3G21410, CYP71B28, UGT73B1, PHT4;2, AT3G03550, AT3G22510, VPS46.2, AT4G38545, MTA, RABA1g,
AT2G04047, PRK6, AT1G78170, BBX31, AT4G22592, VAB2, SHV3, AT2G29970, VIIIB, TT5, AT4G21903, ERF3, AT2G34985, HKT1, AT5G57890, AT5G66816, ERO1, HWS, SRO4, AT1G51580, AT1G49610, AT3G43120, AT1G21000, CYCD2;1, AT4G10130,
AT1G05140, AT3G11460, AT3G62850, RMF, AT2G36430, AT3G24710, RBOH F, ALDH2C4, AT2G19310, UBQ1, AT2G14692, ACA4, AT4G09120, STT3A, AT5G62065, AT5G38520, GA2OX4, GAUT12, TPS8, AT2G02510, RSR4, AT5G40600, AT4G05523, IAA32, CYP707A1,
AT2G15980, LSH6, KOB1, AT4G00755, EMB2820, SHM4, AT1G27090, AT3G04320, AT3G43830, AGP23, AT3G11580, GAD, AT5G03230, SBTI1.1, NF-YA10, AT5G22100, AT1G64330, NAR1, AT1G75530, MUR3, PHOT1, AT4G38640, ARR4, AT3G01560, AT1G10490,
AT2G15318, AT4G39580, AT1G21610, BAG4, AT2G23110, AT1G01305, AT3G13700, AT4G01000, AT3G18210, NAGS1, IRE1A, AGL98, AT1G26916, AT5G44570, LECRKA4.1, iqd2, PME38, ASG3, CYP718, PAR1, CYP716A1, AT5G15820, CAO, UMAMIT21, AT3G29410,
AT1G32530, AT4G14135, MYBC1, GR1, AT2G45340, PIN3, PIP2E, MES5, EMB3011, EXPA4, SDR3, AT1G21300, AT3G11890, AT1G52720, AT3G14067, UCH1, KCS16, AT3G15395, ARF6, DDL, AT2G43445, NSP2, AT1G49750, AT4G39760, SPL2,
TH9, ATI1, AT1G66100, AT4G19380, AT4G35850, FDM3, AT1G15530, AT1G76270, AT4G38410, NUDT17, HAG1, AT4G28140, AT1G53420, ARI16, AT2G03550, AT1G74410, EXP3, AT5G48050, AT5G19670, CIPK5, ZFP3, AT4G38080, AT5G65530, AT1G23410, AT1G12380,
AT4G36230, AT3G15250, AT5G45905, AT3G11640, AT4G15150, AT4G37022, AT1G30710, AT3G58820, AT1G30170, HDG1, BTR1L, AT2G27830, AT4G38090, emb2458, SRPK4, AT5G61560, 5PTase14, AT4G04692, AT5G62890, AT2G36560, AT3G28260, AT1G09190, SETH5, AT2G13660, AT3G30737,
RPL5B, scpl23, AT3G19460, AT5G48900, AT1G76830, AT2G40990, AT3G11325, CKS, BAT1, MYB47, AT1G61450, AT3G62620, AT3G28140, EXT-like, AT4G13490, AT4G31170, AT1G36675, AT2G40910, MAPR4, AT2G37990, PRF1, RRP4, AT1G61760, HYH, CYCB2;3,
AT5G63170, AT4G12790, BGLU17, AT3G23090, AT5G47340, GSTU1, AT2G27630, AT3G27870, PHT1;9, AT5G03880, AT2G41400, AT2G18196, AT5G37130, AT3G26800, AT5G25752, AT2G28507, ACL, Hop3, AT5G06110, EMB3136, AT1G73650, EMB2247, TOM20-2, RAD9, AT1G79660,
AT1G15710, AT5G65340, AT1G10580, AT2G34800, AT4G03115, PMR5, AT4G18540, AT3G05640, AT2G25460, AT5G22794, GAUT9, AT4G29260, ALDH2B7, ADT2, AT2G47680, PMT1, AT5G61890, AT4G23050, LINC4, ATTPPA, AT5G60580, AT5G46530, MLP329, AT1G50920, MIR166a,
PRA1.G1, AT2G43490, CIPK15, OMTF3, AT1G74250, AT3G13800, VIM1, ARA12, AT1G72910, LRR XI-23, AT1G19530, PERK11, CHR8, AT1G78740, MYB13, AT3G28220, EB1a, AT1G15130, AT1G51310, AT3G49040, AT3G01400, AT5G53850, AT4G09520, AT3G29764, RABG3B,
AT1G76580, STY2, EHB1, AT1G14650, AT1G44191, AT3G44705, AT1G08165, AT5G46430, AT4G26005, AT1G23240, AT3G06778, COQ3, AT3G05510, AT3G44610, AT3G49270, AT5G38240, AT4G20860, AT3G53170, AT1G18180, RPL18, AT1G47860, AT1G17430, AT2G32350, AT1G56390, AT2G14460,
AT5G09210, MPK3, EFS, AT2G46535, AT5G07420, PRH75, sks15, OXA1, VHA-A2, Hsp70b, AT4G25845, LUG, AT1G56520, RBP31, SCAMP2, AT3G05150, ABCB6, AT3G25495, AT1G27100, AT5G40150, FTSH6, CYP76C7, PGSIP7, AGL94, UPL4,
AT4G14805, AT5G05450, ALS3, CYP724A1, PLAT2, NHL2, AT1G18230, AT1G02370, OVA9, AT1G12930, AT1G24485, BGLU9, FRL2, ABCB2, AT2G02060, E12A11, GRF6, AT3G01360, PRORP2, AT3G60760, B120, NDL2, SDN3, EXT4, AT5G55070,
AT5G37160, AT2G16290, AT4G31810, PUB18, RHL41, AT4G38810, CIL, MIR156g, KRP6, AT3G58140, AT2G46940, AT5G60990, AT2G28720, AT1G73920, AT5G64855, AT1G10865, nMAT1, AT5G21130, AT4G29780, AT5G13760, AT3G62710, AT3G30281, PIL1, AT2G03505, HBP1,
TCP3, ARF19, AT5G62950, HSP17.6II, AT3G28193, AT4G10430, GXM3, SUVH2, AT2G40620, LCR32, AT3G30733, MUB4, COR15A, POP1, AT2G46170, MIR863, TOC75-III, AT4G28180, ACD1-LIKE, AT1G73940, AT1G77885, CYP86A1, AT2G33630, AT5G55040, UCC3,
4CL1, AT1G75166, RABB1a, AT5G52330, AT3G13780, AT5G41460, AT3G47836, FBA8, AT4G33700, AT2G24130, AT2G02148, MLO13, SSP5, AT2G47370, AT5G20740, PGA4, AT5G67455, AT5G04550, AT3G44757, TBL21, AT4G25585, AT1G62880, AT4G04221, AT1G27750, ERD7,
AT5G64160, COBL10, AT2G31990, AT1G27210, AT5G16340, AT4G23490, AT2G36220, ATZW10, OEP16-1, XSP1, AT3G20220, NANA, AT2G41170, SIB1, AT4G39820, EDA3, NRT2.7, AT4G11845, AT3G54804, UBC19, DREB1A, AT3G53890, HXK3, ZFWD1, MTO2,
AT5G10410, AT2G45685, DREB19, DIM1A, AT5G44490, AT1G67590, AT1G55680, AT2G43140, AT5G04960, LBD29, AT1G35220, PAB8, AT3G05910, AT2G46780, MVD1, AT1G80780, AT5G65900, AT1G61980, KCR2, AT1G72350, AT1G21060, AT5G51490, WAKL5, AT5G42405, PIN7,
ARO1, AT1G01390, PGR5, AT5G32522, CIPK19, STP6, AT4G18320, SWEET12, MSS3, CCD7, AT1G12180, AT5G01800, AT3G60965, CSLC12, AT5G40000, AT1G27710, RAD23B, ABCI17, AT4G15160, TIL, AT1G11330, AT3G16900, AT5G34780, AT3G60200, AT1G30070,
RHA3B, AT5G14710, AT1G35110, EMB2421, AT1G53550, AT1G50780, AT3G24190, AT3G06145, AT2G35360, AT3G49540, AT5G52901, BBX21, MYB96, AT1G11210, AT5G43440, FLA11, ddf2, ETFBETA, AT2G28710, PTAC12, ACHT2, KAN3, AT4G27810, PUP4, AT5G46730,
ATL5, AT4G27850, MYB29, AT5G06260, AT4G35220, AT5G27490, SCAMP5, AT3G20430, AT5G26260, AT3G56060, AT2G27935, AT5G58000, AT5G11600, MIR164a, AT1G12500, AT2G28780, AT3G09980, POLGAMMA2, GSA1, MYB100, AT2G16010, AT2G43890, CDKD1;3, CCP3, AT1G53260,
TTG2, emb2171, SCPL7, AT1G68907, AT5G22870, AT5G24570, AT2G16190, OHP2, AT5G44330, BEL10, AT3G07310, AT1G29380, QKY, AT3G29310, TINY2, AT1G04445, AT4G08910, AP4.3A, SK32, AT3G15710, AT1G80930, TAF13, ABO5, AT5G51770, AT3G62160,
CRD1, AT5G48240, AT5G18130, AT3G16510, MYB117, AT3G15310, AT3G09100, AT1G28030, AT1G71850, AT4G20830, AT5G13030, AT4G05590, PMH1, AT4G21580, RGA1, SEC15B, AT1G31240, AT4G18100, AAE11, AT5G56975, GRF4, AT4G14270, AT1G64890, AT4G15680, PRR5,
AT3G04040, AT1G28650, AT4G37380, IRX14-L, SIEL, SWA1, SCRL21, AT1G59970, NFD5, AT1G12672, SDG38, HGPT, TCP8, AT5G01350, AT4G39840, AT1G02360, HSP90.1, OPS, DELTA-TIP, OFP7, bZIP7, AT5G64090, AT2G28010, BZS1, AT5G43403,
AT5G23955, AT5G01320, PDE338, AT3G25210, AT4G17370, CLUB, AT3G06750, AT4G29000, KUF1, FBA6, AT1G49150, AT3G55350, CIB22, TOP1ALPHA, WRKY28, AT2G03250, AT2G06025, AT3G11280, AT5G65850, AT3G06130, AT1G62981, VFB1, AT4G30020, AT1G48160, AT3G07790,
AT5G03890, HB26, HMT-1, LHCB4.2, ADH1, AT1G76070, FLC, AT5G15880, AT1G09575, GA1, AT5G13370, AT5G23235, MIR866, AT4G29700, AT5G63410, EMB1290, AT3G03160, AT4G09560, AT2G16790, AT5G26290, AT1G22910, CK1, PSB29, AT1G51850, AT5G24320,
GSO2, AT5G09800, AT5G58640, AT1G54095, AT5G38910, AT5G51730, CLC-E, OPCL1, HK3, UNE7, bZIP1, AT3G29156, AT2G10180, AT5G59100, AT1G70990, AT3G59710, AT1G34220, AT4G18425, AT5G44440, AT3G08636, AT2G46520, SQS2, AT3G24780, AT5G42320, AT5G10990,
AT4G28070, UGT71B6, JAR1, ACBP5, LARP1c, MYB122, AT3G18560, AT5G44230, AT5G61140, PLAT1, AT3G13900, AT3G50682, AT4G11300, AT1G70420, AT1G07119, CPUORF47, HCF136, RSH4, EDS5, AT1G05860, AT1G69450, AT5G53500, AT5G42765, AT3G58860, TBL24,
AT3G45740, UGE2, AT4G34180, AT4G24600, CW14, G6PD3, PPC1, ATB BETA, CCB3, AT5G11240, AT2G39040, AT3G17020, RLT2, AT1G64490, ENODL2, AT5G40310, AT4G22030, AT2G37470, CLE42, G6PD2, MLP28, AT5G53588, AT1G80500, AT2G42230, AT5G15660,
AT4G30993, AT2G16592, CAX1, AT1G26370, AT2G03240, AT1G15200, AT5G13360, AT2G32291, AT4G24700, AT3G09550, AT1G03103, AT3G46070, AT3G09405, AT2G13990, AT2G35290, AGL38, EMB1687, RAS1, OEP7, AT2G45180, AT1G72430, AT5G11000, AT1G25300, AT1G02110, AT2G34540,
MSRB1, AT1G23170, NAC049, CYP76C6, AT3G27490, MPK17, AT3G43220, AT2G06040, AT5G16590, AT3G13610, AT3G51750, AT2G18930, AT1G48550, ENODL7, ATL2, CYCD7;1, AT4G04750, PYL13, AT1G27860, SHB1, AT1G27020, AT3G56790, AT2G25740, AT1G73480, Tic20-I,
AT1G22680, GRF1, DOF1, UGD2, AT1G75891, AT1G71000, AT5G66755, AT1G61240, COV1, BIN2, SRFR1, AT1G04720, ABCI18, PRP2, AT4G32272, NS1, AT1G49050, AT5G44220, AT3G42386, AT1G16790, AT3G52440, AT2G41945, AT5G47290, AT1G55760, NF-YC4,
AT1G01980, STP1, AT5G02540, GH9B12, AT1G14940, AT3G07210, AT3G26747, AT1G73580, PDE329, FBL17, AT4G33230, SK21, AT1G55820, NAC038, ARCK1, AT5G44660, AT1G71140, AT3G46911, AT1G17270, AT1G26911, AT2G31670, AT2G43235, AT1G05785, AACT1, AT3G03990,
BAM1, PLL3, KIN1, AT3G09890, P1R3, SPHK1, AT4G30970, AT2G33410, NF-YC7, AT3G16300, CYCJ18, FUS5, AT5G33150, SIM, AT3G04920, NOI, ATECP31, AT5G14920, PP2C5, AT3G15110, AT1G15002, AT1G47480, AT5G20860, AT5G34500, AT1G24095,
AT2G25760, AT2G27505, CcdA, MYB3R-5, NAC027, AT5G21222, AT2G42005, MORF1, AT5G61170, AT3G02840, AT3G11060, AT2G18360, VDD, FEZ, AT3G57500, UMAMIT30, AT3G54450, AT1G52565, SPPL3, AT4G16630, MEE55, ASIL2, AT3G04360, AT1G52905, WPP2,
PGL34, UBC6, RALFL29, AT5G63440, AT5G39581, AT5G01300, BGLU15, CNGC18, AT1G15190, AT1G65830, OZS1, TGA1, MSBP1, BSK1, GAMMA-VPE, AT5G55896, AT1G27050, emb1513, POR, ALD1, AT5G62340, AT2G18630, AT2G43480, NRT2.4, AT5G54720,
AT5G56730, AT5G60560, RD21B, AT2G32220, AT5G53330, AT2G40250, AT2G29210, AT1G15060, LRX3, AT3G62529, DLAH, AMY1, AT3G22040, AT4G13180, AT5G60820, AT5G08390, MSL5, VHA-A1, AT5G25210, AT2G16890, AT5G24650, AT1G76360, AT3G51190, AT4G36840, FD,
AT3G43230, VPS35A, HCF153, AT1G51550, AT5G40316, AT2G41225, AT1G12064, AT1G34300, AT3G52680, JAZ4, AT1G35465, AT1G60330, AT1G06650, AT1G61710, AT2G24530, SHN1, AT1G61790, KEA1, AT5G67550, AT4G03460, MEMB12, AT1G76370, AT2G29260, AT4G19400, AT5G17150,
ECT5, AT2G35387, AT5G24970, AT2G13623, AT1G59850, AT5G26630, AT1G07160, AT2G12630, EXPA12, AT5G35830, PnsL2, AT5G44170, CM2, AT5G26220, CKL13, ARA4, ARI8, AT1G12000, GBF3, AT2G31790, AT5G56220, AT1G22540, AT5G58530, AT1G62730, RCA,
AT5G05750, ACR9, MYB102, AT1G47470, LIP1, AT2G39795, CBR, NERD, AT5G37440, AT5G19580, AT1G18610, AT2G15240, DCP5, AT4G19890, AT5G62840, MYB88, CWINV2, LPAT2, AT4G33290, AT5G45700, AT5G08560, TIM44-2, RAP2.4, AT4G18530, AT4G17470,
AT1G35830, NIC2, AT1G24405, FDH, AT4G17560, ERS2, AT1G19710, TAF12, ACD1, AT3G18180, AT3G48460, AT2G23820, AT1G53330, AT4G19390, MAPKKK19, NADP-ME4, AT2G34970, ROXY2, DCP2, MIR394a, AT4G15460, GRP9, AT4G22770, UBP13, AT1G12250,
PUB29, AT4G21895, STS, AT4G19410, AT3G28160, AT4G35720, AT4G22505, bZIP70, MYC3, AT2G14840, AT2G19250, UGT71C1, RTFL2, GATA6, LBD38, ABCG10, AT1G28080, AT5G57210, AT2G38695, AT4G36520, AT1G62935, SHN2, AT3G02555, AT5G57960, AT3G09440,
AT5G12360, AT1G29060, PELPK1, LUL4, AT5G51360, AT3G18930, AT2G39750, AT2G18490, TIM23-3, AT1G04850, LSU4, AT4G29110, EMB1865, AGP26, CLPC1, PLC1, DBR1, AT4G36960, AT2G19460, AT4G17070, AT2G13300, HB4, UNE14, P4H2, AT2G05580,
APX3, TIFY10B, EGY2, AT3G22421, AT4G26880, PC1, AT4G14301, CML30, UMAMIT12, RPS2, AT5G14210, AT3G60647, SYP122, HA4, ATSRL1, ABCG5, AT5G62720, MVP1, KCO6, SAG21, ER, AT3G03410, NodGS, AT1G26610, AT1G51160,
IMPA-8, MYC4, AT5G64480, AT1G20890, AT1G64870, AT3G45443, PKp3, SRO2, AT4G05030, AGL79, AT1G17630, AT1G19835, AT3G16010, AT5G48290, AT1G53345, PMI1, AT5G41130, HYR1, AT1G08800, MYB32, IREG1, AT3G48950, AT5G50230, SHA, cpHsc70-1,
GDPD2, AT4G21902, AT2G30960, AT3G50835, TMN1, AT4G00040, AT2G43590, EMB3147, AT1G67950, OCT2, AT5G13560, AT4G37660, AT1G67350, AT2G23118, NYE1, scpl39, PTR6, AT4G23080, AT4G21020, AT2G33160, AT5G19485, AT3G52960, AT1G31730, AT3G16750, AT3G01630,
NAC052, AT5G65620, LGT8, MAGO, AT3G24518, RS3, AT3G07090, AT3G50160, TOPP7, MAK10, AT5G56310, AT5G43460, AT4G16000, NFU4, AT2G26730, AT2G26340, AT5G19540, AT1G17160, UGT74F1, FRS5, PAL2, FIS1B, AtMT4b, FBS3, bHLH093,
AT2G01630, LCR66, AT5G08270, AT2G39670, COPT4, GAMT2, AT2G35470, AT2G44380, GLYI8, LUL2, AT2G47970, AT2G25260, AT5G03610, WRKY26, GL3, AT1G67860, AT5G49870, AT5G50450, AT3G22600, GASA3, GH3.3, AT5G51800, J20, AT5G62770, AT2G31710,
AT1G34200, TT7, AT4G32860, AAE5, AT1G72800, AT1G05910, AT4G39345, cdc2cAt, AT4G19450, AT5G65220, AT4G24840, HB51, AT3G17920, eIFiso4G1, NTT, AT5G51910, AtkdsA1, AT4G36610, AT1G68400, AT1G19970, KINESIN-13A, EXPB3, AT1G30515, ETP2, AT1G05350,
LUP2, ABCG15, AT1G44770, PRA1.B6, ATG8C, GH9A4, AT1G17345, AT5G60430, AT3G22560, AT5G65300, PGSIP2, AT1G33120, AT4G02870, AT5G04680, AT5G01910, AT1G23500, AT3G29305, ABCG25, AT5G57100, AT5G45730, BGAL8, AT2G30350, AT5G42960, NIT2, UPM1,
AT1G14680, AT1G77790, ABCB13, AIM1, AT5G01090, ARV1, NAC060, AT3G53360, DIC3, TIC55-II, DAN1, GSTF9, PFA-DSP1, AT2G40130, AT4G10320, AT3G02290, NST1, GRF2, AT3G49970, ATA1, AT4G04680, PFK5, AT1G70985, AT1G72170, AT3G59940,
AT1G51175, AT2G46150, AT2G22905, AT3G15280, WRR4, AT2G48030, XTH8, GA3OX4, TAPX, AT2G04790, AT1G62480, AT3G19320, MOL1, AT5G02435, SULA, XIA, ZIP6, AT3G58280, AT1G56100, AT3G43690, AT1G64295, AT1G80230, AT3G30852, TBL15, AT2G21210,
TBL28, AT3G54940, LCR31, AT3G11770, UBP14, AT1G75900, AT4G10940, AT2G24800, DYT1, AT5G66980, AT1G24310, AT5G04810, AT3G03680, UGD3, AT1G56670, CRK26, AT5G23413, AT1G65070, MYB112, AT1G34050, NRT2.2, AT4G10630, AT3G04050, CYTC6A, HMGA,
AT2G28660, AT3G03000, AT5G01970, AT4G29620, CYP706A7, AT5G14940, CPNIFS, EXPA16, AT4G16024, PAP9, AT1G44970, AT3G04010, AT1G69252, AT1G70250, AT1G28630, AT1G17150, AT4G34280, LEC1, TPPG, AT3G15740, AT4G30390, AT2G37585, AT2G02780, AT4G02690, AT3G54925,
AT1G03580, AGP9, PEX6, AT3G27110, AT1G77855, ABCB16, AT1G03720, AT3G06170, CYTC-1, AT1G49100, AT1G31540, TUB4, AT1G05030, AT4G32390, ckl8, AT3G22100, AT4G28020, AT2G41990, AT3G23530, EIF2 ALPHA, AT1G14730, AT4G21950, REV, AGL96, AT1G68850,
AT1G52490, AT3G05100, BCAT4, ATPXG2, GLR2.7, AT1G14390, AT4G28330, AT1G33420, AT1G66360, PRP1, AT3G56770, AT5G48360, DAW1, SADHU10-1, UBL5, AT5G49560, AT2G15630, BGAL3, AT5G41685, ATMRK1, AT2G13110, AT4G31430, AT2G21237, AT4G38900, AT3G20640,
LRX2, AT3G04600, AT1G10657, RPL3P, MYB56, AT5G62280, DJ1B, ENODL14, TIP1;3, BGLU29, TKL, AT3G59160, MEE26, AT5G12460, SBT3.5, FBA7, SHS1, TPPJ, UMAMIT2, GRF5, AT5G09850, AT4G00525, MYB45, ROS3, AT2G35590,
AT3G11380, AT2G29770, AT2G44390, AT5G67340, AT5G13845, GA20OX3, AT2G16710, AT1G04680, XTH9, AT2G36520, ATPD, AT4G00890, AT4G28310, AT4G08170, AT4G00350, MYB36, AT5G07650, AT3G15470, maMYB, SS2, AT2G17300, ATMIN7, IGMT4, AT5G07710, AT5G06280,
AFH1, AT3G10760, AT5G65380, AT4G21660, AT4G33865, AT1G60525, AT1G08340, LCV3, AOP2, AT1G22810, RSL1, AT1G59910, DEG13, ROPGEF3, AT1G61590, ftsh3, AT1G72416, PERK12, AT1G55450, AT3G25550, AT1G10090, EBP, AT1G09290, AT1G08870, AT1G09870,
AT1G33660, AT5G47030, ECHIA, XTH24, SIRB, AT1G44414, SPL8, ERD3, AT1G31670, AT1G24530, PBG1, AT3G01660, GLIP2, GIS, MLH1, PDE340, UMAMIT22, AT5G08780, TEL2, AT4G04120, AT5G02570, MYB2, AT2G05680, AT1G78265, AT3G01340,
YUC8, AT2G27540, CYP84A4, AGD5, cycp3;1, AT5G42640, GLT1, CYP76C5, AT1G54310, AT3G49640, VAP27-2, AT4G26370, AT5G61200, AT1G44050, BZO2H3, APC3, AT4G22620, AT3G02690, AT5G19740, TTL3, PIN5, AT4G25320, AT5G04760, AT3G05130, AT2G36210,
UGT80B1, AT3G56360, MYB111, AT1G33970, ASF1B, OLEO4, CESA4, AT3G58360, AT5G62900, AT1G78800, AT5G56369, AHG2, AT2G32450, AT1G64650, DWA3, PDV2, AT1G74370, CYP72A15, AT4G34090, AT1G16905, AT3G60420, AT5G10620, AT1G52415, SAUR28, OZF1,
AT1G54860, AT5G28830, AT5G53090, GIL1, PSBO1, AT1G71828, AT2G45120, AT3G48960, TOM5, HB31, DGL, FAF1, PIP1;4, UBP12, AT4G17440, AT3G01961, AT5G37478, AT3G25150, UGT71B1, AT3G10439, APL, AT4G36052, AT4G17680, AFP2, AT4G35910,
AT4G27640, AGP11, FUS3, AT3G06433, AT1G62290, CLE8, AT3G18150, AT3G13580, AT2G27650, AT3G61490, AT5G24760, AT4G16490, AT4G16240, sks17, AT2G42350, GA2OX8, AT3G01060, MRH2, MIR844, AT2G01175, RE2, RHM1, BZIP28, AT2G21930, AT1G13635,
AT5G25790, GLYI7, AT5G31980, AT5G04420, AT3G05550, AT1G07190, AT2G37880, AT3G61540, AT3G57540, CP29, AT4G24110, EER5, NAC047, AT2G37290, AT5G03980, AT1G75160, AT5G16300, AT3G53930, LIN2, CLF, AT3G05470, EXPA15, AT1G15330, GAUT1, RLP20,
AT5G54870, ATX2, AT4G38215, AT5G05050, AT5G64220, NRT2.6, AT5G55780, AT3G08600, AT3G14670, MPK10, RNR2A, AT3G06880, AT1G59740, AT4G38760, AT2G34224, AT3G07000, CER7, PGL1, GCT, AT5G37740, SCI1, AT5G24990, AT4G15720, AT2G37240, AT3G03500
